# L(+)-tartrate dehydratase activity

Organism: Escherichia coli K-12
Source: Gene Ontology annotations
Aspect: molecular function
Evidence codes: EXP inferred from experiment; IEA electronic annotation; NAS non-traceable author statement

Catalysis of the reaction: L-tartrate = H2O + oxaloacetate.

Genes annotated directly (2):
- ttdB (L(+)-tartrate dehydratase subunit beta): enables, IEA
- ttdA (L(+)-tartrate dehydratase subunit alpha): enables, EXP PMID:8371115; IEA

Complexes and other annotated entities (1):
- L-tartrate dehydratase complex: enables, NAS PMID:8371115

Identifier: GO:0008730
Parent terms: is a hydro-lyase activity
